Organism: Homo sapiens
Source: Probes & Drugs

Targets (10):
- CHRM1 (cholinergic receptor muscarinic 1): biochemical pActivity 5.15
- ALOX15 (arachidonate 15-lipoxygenase): biochemical pActivity 4.7
- TSHR (thyroid stimulating hormone receptor): biochemical pActivity 4.45
- NFKB1 (nuclear factor kappa B subunit 1): biochemical pActivity 5.1
- CYP2D6 (cytochrome P450 family 2 subfamily D member 6 (gene/pseudogene)): biochemical pActivity 4.7
- BLM (BLM RecQ like helicase): biochemical pActivity 9.0
- LMNA (lamin A/C): biochemical pActivity 5.3
- PMP22 (peripheral myelin protein 22): biochemical pActivity 4.02
- AMPC: biochemical pActivity 4.0
- CYP3A4 (cytochrome P450 family 3 subfamily A member 4): biochemical pActivity 5.7

Compound: N-(3,3-Diphenylpropyl)glycinamide
